# schizophrenia

Organism: Homo sapiens
Source: DISEASES (Jensen lab), knowledge channel; confidence from 1 to 5

A psychotic disorder that is characterized by a disintegration of thought processes and of emotional responsiveness.

Genes annotated directly: confidence 5, MedlinePlus (17):
- ABCA13 (ATP binding cassette subfamily A member 13)
- ABCB7 (ATP binding cassette subfamily B member 7)
- AKT1 (AKT serine/threonine kinase 1)
- C4A (complement C4A (Chido/Rodgers blood group))
- COMT (catechol-O-methyltransferase)
- DGCR2 (DiGeorge syndrome critical region gene 2)
- DGCR8 (DGCR8 microprocessor complex subunit)
- DRD2 (dopamine receptor D2)
- MIR137 (microRNA 137)
- NOS1AP (nitric oxide synthase 1 adaptor protein)
- NRXN1 (neurexin 1)
- OLIG2 (oligodendrocyte transcription factor 2)
- RTN4R (reticulon 4 receptor)
- SYN2 (synapsin II)
- TOP3B (DNA topoisomerase III beta)
- YWHAE (tyrosine 3-monooxygenase/tryptophan 5-monooxygenase activation protein epsilon)
- ZDHHC8 (zDHHC palmitoyltransferase 8)

Identifier: DOID:5419
Synonyms: dementia praecox; schizophrenia-1; schizophrenias; SCHIZOPHRENIA SUSCEPTIBILITY LOCUS, CHROMOSOME 1p-RELATED; schizophrenia with or without an affective disorder; schizophrenic disorder
Parent terms: is a psychotic disorder
